Organism: Homo sapiens
Source: Harmonizome dataset HMDB Metabolites of Enzymes
Set type: metabolite
Association: protein-metabolite associations by manual literature curation
Measurement: association by literature curation

Genes (7):
- HADHB (hydroxyacyl-CoA dehydrogenase trifunctional multienzyme complex subunit beta)
- BAAT (bile acid-CoA:amino acid N-acyltransferase)
- ACAA1 (acetyl-CoA acyltransferase 1)
- ACOT8 (acyl-CoA thioesterase 8)
- ACAA2 (acetyl-CoA acyltransferase 2)
- SLC27A5 (solute carrier family 27 member 5)
- SCP2 (sterol carrier protein 2)

Gene list: Choloyl-CoA
A steroidal acyl-CoA that results from the formal condensation of the thiol group of coenzyme A with the carboxy group of cholic acid. (Chemical Entities of Biological Interest Ontology, CHEBI_15519)
Link: http://www.hmdb.ca/metabolites/HMDB01374
